Abnormal circulating calcium concentration
Homo sapiens, Human Phenotype Ontology gene annotations

Any deviation from the normal concentration of calcium in the blood circulation.

Identifier: HP:0004363
Synonyms: Abnormal blood calcium concentration; Abnormal blood calcium levels; Abnormal calcium(2+) level; Abnormal circulating Ca concentration; Abnormal circulating Ca2+ concentration
Parent terms: is a Abnormal circulating inorganic divalent cation concentration
Child terms with annotated genes: Hypocalcemia (83); Hypercalcemia (83)

Genes with this phenotype in their diseases (3):
- ADCY10 (adenylate cyclase 10): Idiopathic hypercalciuria (ORPHA:2197)
- PHEX (phosphate regulating endopeptidase X-linked): X-linked dominant hypophosphatemic rickets (OMIM:307800, 1/2)
- SLC34A2 (solute carrier family 34 member 2): Pulmonary alveolar microlithiasis (ORPHA:60025)

Genes in whose patients this phenotype was looked for and not seen (17):
- SLC13A1 (solute carrier family 13 member 1): hyposulfatemia with skeletal dysplasia (OMIM:621654, 0/1)
- MYORG (myogenesis regulating glycosidase): basal ganglia calcification, idiopathic, 1 (OMIM:213600, 0/8)
- SAMD9 (sterile alpha motif domain containing 9): normophosphatemic familial tumoral calcinosis (OMIM:610455, 0/8)
- TRPS1 (transcriptional repressor GATA binding 1): trichorhinophalangeal syndrome type I (OMIM:190350, 0/2)
- TMEM38B (transmembrane protein 38B): osteogenesis imperfecta type 14 (OMIM:615066, 0/3)
- JAM2 (junctional adhesion molecule 2): basal ganglia calcification, idiopathic, 1 (OMIM:213600, 0/8)
- LRP6 (LDL receptor related protein 6): autosomal dominant osteopetrosis 4 (OMIM:621449, 0/3)
- CLDN19 (claudin 19): renal hypomagnesemia 5 with ocular involvement (OMIM:248190, 0/12)
- SLC20A2 (solute carrier family 20 member 2): basal ganglia calcification, idiopathic, 1 (OMIM:213600, 0/8)
- NAA60 (N-alpha-acetyltransferase 60, NatF catalytic subunit): basal ganglia calcification, idiopathic, 1 (OMIM:213600, 0/8)
- PDGFB (platelet derived growth factor subunit B): basal ganglia calcification, idiopathic, 1 (OMIM:213600, 0/8)
- XPR1 (xenotropic and polytropic retrovirus receptor 1): basal ganglia calcification, idiopathic, 1 (OMIM:213600, 0/8)
- CLDN16 : renal hypomagnesemia 3 (OMIM:248250, 0/11)
- PDGFRB : basal ganglia calcification, idiopathic, 1 (OMIM:213600, 0/8)
- SLC34A3 (solute carrier family 34 member 3): hereditary hypophosphatemic rickets with hypercalciuria (OMIM:241530, 0/5)
- CMPK2 (cytidine/uridine monophosphate kinase 2): Idiopathic Basal Ganglia Calcification 10 (OMIM:621018, 0/3)
- CCDC134 (coiled-coil domain containing 134): osteogenesis imperfecta, type XXII (OMIM:619795, 0/3)

Further genes annotated to more specific terms (162):
ACADVL, ADAMTS3, ALG12, ALPL, ANKH, AP1S3, AP2S1, APC2, ARVCF, ATP6V1B1, BAZ1B, BCL2, BCL6, BRCA2, BTK, BTNL2, BUD23, CA2, CACNA1C, CAMKMT, CASR, CAV1, CCBE1, CCND1, CDC73,
CDKN1B, CDKN1C, CDKN2B, CHD7, CLCN7, CLCNKB, CLDN16, CLIP2, COMT, CRELD1, CSF1R, CTNS, CTR9, CYP24A1, CYP27B1, CYP2R1, CYP3A4, DGCR2, DGCR6, DGCR8, DIS3L2, DLST, DNAJC30, DNMT3A, EIF4H,
ELN, EPAS1, ESS2, FAM111A, FARSB, FAT4, FBXO22, FGF23, FH, FKBP6, FOCAD, FOXP3, GATA3, GCM2, GEMIN4, GNA11, GNAS, GNAS-AS1, GNB2, GP1BB, GPC3, GTF2I, GTF2IRD1, GTF2IRD2, H19,
HADHA, HADHB, HIRA, HLA-DQA1, HLA-DQB1, HLA-DRB1, IFT122, IGH, IL36RN, IVD, JMJD1C, KDM6B, KIF1B, KL, LDHA, LIMK1, LPIN1, MARK2, MAX, MDH2, MEN1, METTL27, MLXIPL, MT-CO1, MT-CO3,
NCF1, NF1, NOTCH3, NSD1, OBSCN, ORAI1, OSTM1, PDGFRB, PIGT, PIK3C2A, PLEKHM1, PLVAP, POU6F2, PPM1B, PPP2R5C, PREPL, PTH, PTH1R, REST, RET, RFC2, RFX7, RMRP, RRAGD, RREB1,
RYR1, SDHA, SDHAF2, SDHB, SDHC, SDHD, SEC24C, SLC12A1, SLC12A3, SLC25A11, SLC34A1, SLC3A1, SLC4A1, SLC5A1, SNX10, STX16, STX1A, TBCE, TBL2, TBX1, TCIRG1, TMEM127, TMEM270, TNFRSF11A, TNFSF11,
TRIM28, TRIO, TRIP13, TRPM6, UBR1, UFD1, USP53, VDR, VHL, VPS37D, WT1, ZFX
